# Photosensitive tonic-clonic seizure

Organism: Homo sapiens
Source: Human Phenotype Ontology gene annotations

Generalized-onset tonic-clonic seizures that are provoked by flashing or flickering light.

Genes with this phenotype in their diseases (19):
- CACNB4 (calcium voltage-gated channel auxiliary subunit beta 4): Juvenile myoclonic epilepsy (ORPHA:307, occasional)
- CILK1 (ciliogenesis associated kinase 1): Juvenile myoclonic epilepsy (ORPHA:307, occasional)
- CLCN2 (chloride voltage-gated channel 2): Juvenile myoclonic epilepsy (ORPHA:307, occasional)
- CPLX1 (complexin 1): Myoclonic epilepsy of infancy (ORPHA:86909, occasional)
- EFHC1 (EF-hand domain containing 1): Juvenile myoclonic epilepsy (ORPHA:307, occasional)
- GABRA1 (gamma-aminobutyric acid type A receptor subunit alpha1): Juvenile myoclonic epilepsy (ORPHA:307, occasional); Dravet syndrome (ORPHA:33069, frequent)
- GABRD (gamma-aminobutyric acid type A receptor subunit delta): Juvenile myoclonic epilepsy (ORPHA:307, occasional)
- GABRG2 (gamma-aminobutyric acid type A receptor subunit gamma2): Dravet syndrome (ORPHA:33069, frequent)
- JRK (Jrk helix-turn-helix protein): Juvenile myoclonic epilepsy (ORPHA:307, occasional)
- KCNQ3 (potassium voltage-gated channel subfamily Q member 3): Juvenile myoclonic epilepsy (ORPHA:307, occasional)
- MED16 (mediator complex subunit 16): Guillouet-Gordon syndrome (OMIM:621220, 1/1)
- PCDH19 (protocadherin 19): Dravet syndrome (ORPHA:33069, frequent)
- SCN1A (sodium voltage-gated channel alpha subunit 1): Dravet syndrome (ORPHA:33069, frequent)
- SCN1B (sodium voltage-gated channel beta subunit 1): Dravet syndrome (ORPHA:33069, frequent)
- SCN2A (sodium voltage-gated channel alpha subunit 2): Dravet syndrome (ORPHA:33069, frequent)
- SCN8A (sodium voltage-gated channel alpha subunit 8): Myoclonic epilepsy of infancy (ORPHA:86909, occasional)
- SCN9A (sodium voltage-gated channel alpha subunit 9): Dravet syndrome (ORPHA:33069, frequent)
- SLC9A6 (solute carrier family 9 member A6): Christianson syndrome (OMIM:300243)
- TBC1D24 (TBC1 domain family member 24): Myoclonic epilepsy of infancy (ORPHA:86909, occasional)

Identifier: HP:0007207
Synonyms: Photically induced tonic-clonic seizure; Photosensitive tonic-clonic seizures; Seizures, tonic-clonic, photosensitive
Parent terms: is a Visually-induced seizure; is a Bilateral tonic-clonic seizure with generalized onset
